Organism: Homo sapiens
Source: TransmiR v3, literature

Activated microRNAs (4):
- hsa-mir-106b: MNK28, ChIP; PMID 29434197
- hsa-mir-146a: PMID 26855180
- hsa-mir-155: PMID 26855180
- hsa-mir-548d-1: HEK-293T, ChIP, Luciferase reporter assay; PMID 31937753

Repressed microRNAs (2):
- hsa-mir-142: HS683;U251, ChIP, Luciferase reporter assay; PMID 31724259
- hsa-mir-216a: BGC-823, ChIP; PMID 30876979

Transcription factor: BRD4 (bromodomain containing 4)
